HPS1 (Homo sapiens): relations recorded in MSigDB transcription factor motif sets

HPS1 has its expression controlled by ELK1; GABPA; GABPB2.